microRNA set: COX6A1P2
Species: Homo sapiens
Database: miEAA, miRTarBase mature

microRNAs (20):
hsa-miR-186-5p, hsa-miR-27b-5p, hsa-miR-300, hsa-miR-30c-1-3p, hsa-miR-30c-2-3p, hsa-miR-3133, hsa-miR-381-3p, hsa-miR-3974, hsa-miR-4720-3p, hsa-miR-4786-5p, hsa-miR-5003-3p, hsa-miR-579-3p, hsa-miR-664b-3p, hsa-miR-6731-5p, hsa-miR-6757-5p, hsa-miR-6788-5p, hsa-miR-6871-5p, hsa-miR-6878-5p, hsa-miR-6882-5p, hsa-miR-8085
